Organism: Saccharomyces cerevisiae S288C
Source: Gene Ontology annotations
Aspect: biological process
Evidence codes: IDA direct assay

Genes annotated directly (1):
- NUP100 (FG-nucleoporin NUP100): involved in, IDA PMID:25562883

Further genes annotated to more specific terms (176):
YFT2 MHF2 RPL5 RPL40A NOP2 STU1 RPS0A CDC28 TUB2 RPL15B RPS26A RPL6A NOC4 RPL12B MRD1 TOP2 LSG1 LDB16 REA1 UTP22 PNO1 SPC97 SPB4 CKA2 RPF2
PUB1 SEI1 RPL11B BIM1 YVH1 SPC105 CIK1 CKB1 RPL36B RPS11A SKP1 MRH4 RSA1 MIF2 HHT2 SHS1 CIN8 MAM33 DHH1 DMA1 RPS0B RSA4 THO2 STE20 ICE2
PKC1 ARP4 RPL40B RPL33A RPL11A SDO1 KIP3 RSA3 RPS28A RRP5 TIF5 MRPL4 NOP14 QRI5 KCC4 KAR3 TPD3 ASR1 RLP24 RPS28B SSF2 CDC3 KRE28 NIP7 SPC98
MCM21 CDC10 MPS1 ELM1 SGT1 RRG9 RPN11 HPM1 HHT1 SNI445 SQT1 RPL12A RPS11B ASE1 RPL15A CDS1 PWP2 STH1 CKA1 SFI1 DSK2 KIP1 NUD1 MRM2 GIN4
DCP2 BRX1 RPL10 RIX1 NEM1 CDC11 BLM10 RPS27B IPI1 ESF2 RPL6B MTW1 NAP1 CSE4 RPL36A NOP53 REX4 DRS1 MAK21 MTG1 MTG2 YTA7 SCS3 CTF13 PBP1
CBF2 PMA1 DMA2 ATG8 ETS1-2 UBP3 TIF4631 TIF6 TIF4632 FUN12 RRP7 SOV1 RIA1 RPS14B RPL25 BNI5 NOG1 IPI3 RPP0 NSR1 PAT1 SCD6 CEP3 ETS1-1 MRT4
RPS12 MAK11 CHL4 CDC12 EDC3 RSM22 DBP10 RPL3 NCL1 LSM4 SCM3 BRE5 RPS14A RPS31 SFH1 SSF1 RPL14A THP2 VMA2 RPS27A CDC5 PSD1 CKB2 RPS26B POL5
RPL14B

GO term: membraneless organelle assembly
The aggregation, arrangement and bonding together of a set of components to form a non-membrane-bounded organelle.
Identifier: GO:0140694
Synonyms: non-membrane-bounded organelle assembly; non-membrane-bounded organelle formation; non-membrane-enclosed organelle assembly; non-membrane-enclosed organelle formation
Parent terms: is a organelle assembly
Child terms with annotated genes: septin ring assembly (18); P-body assembly (5); cytoplasmic stress granule assembly (13); ribosome assembly (96); spindle assembly (17); kinetochore assembly (21); lipid droplet formation (8); proteasome storage granule assembly (5)
